Dentin Sensitivity
Homo sapiens, Harmonizome dataset DisGeNET Gene-Disease Associations

Link: https://www.disgenet.org/browser/0/1/0/C0011432
Set type: disease
Association: gene-disease associations curated from genetic association studies
Measurement: genetic association by data aggregation from genome-wide association and other genetic association studies

Genes (16):
- BAG1 (BAG cochaperone 1)
- CPNE7 (copine 7)
- DMP1 (dentin matrix acidic phosphoprotein 1)
- DMTF1 (cyclin D binding myb like transcription factor 1)
- EMP1 (epithelial membrane protein 1)
- F8 (coagulation factor VIII)
- GFAP (glial fibrillary acidic protein)
- ISYNA1 (inositol-3-phosphate synthase 1)
- MSN (moesin)
- NDUFAB1 (NADH:ubiquinone oxidoreductase subunit AB1)
- RARB (retinoic acid receptor beta)
- RTN3 (reticulon 3)
- SAFB (scaffold attachment factor B)
- SLC27A4 (solute carrier family 27 member 4)
- SMIM10L2A (small integral membrane protein 10 like 2A)
- SMIM10L2B (small integral membrane protein 10 like 2B)
